microRNA set: GO0060389 pathway restricted smad protein phosphorylation
Species: Homo sapiens
Database: miEAA, miRWalk GO mature

microRNAs (47):
hsa-let-7c-5p, hsa-miR-15b-5p, hsa-miR-21-5p, hsa-miR-20a-5p, hsa-miR-128-3p, hsa-miR-93-5p, hsa-miR-142-3p, hsa-let-7c, hsa-miR-302b-3p, hsa-miR-18a-5p, hsa-miR-375-3p, hsa-miR-590-5p, hsa-miR-17-5p, hsa-miR-103a-3p, hsa-miR-130a-3p, hsa-miR-101-3p, hsa-miR-181a-5p, hsa-miR-92a-3p, hsa-miR-1-3p, hsa-miR-130b-3p, hsa-miR-197-3p, hsa-miR-217-5p, hsa-let-7d-5p, hsa-miR-19a-3p, hsa-miR-342-3p,
hsa-miR-26a-5p, hsa-miR-148a-3p, hsa-miR-25-3p, hsa-miR-141-3p, hsa-miR-335-5p, hsa-miR-204-5p, hsa-miR-19b-3p, hsa-miR-34a-5p, hsa-miR-100-5p, hsa-miR-633, hsa-miR-22-3p, hsa-miR-744-5p, hsa-miR-216a-5p, hsa-miR-372-3p, hsa-miR-24-3p, hsa-miR-186-5p, hsa-miR-140-5p, hsa-miR-98-5p, hsa-let-7b-5p, hsa-miR-193b-3p, hsa-miR-16-5p, hsa-miR-26b-5p
